# 3'-phosphoadenosine 5'-phosphosulfate biosynthetic process

Organism: Drosophila melanogaster
Source: Gene Ontology annotations
Aspect: biological process
Evidence codes: IBA biological aspect of ancestor; ISS sequence or structural similarity

The chemical reactions and pathways resulting in the formation of 3'-phosphoadenosine 5'-phosphosulfate, a naturally occurring mixed anhydride. It is an intermediate in the formation of a variety of sulfo compounds in biological systems.

Genes annotated directly (1):
- Papss (PAPS synthetase): involved in, ISS; IBA

Identifier: GO:0050428
Synonyms: 3'-phosphoadenosine 5'-phosphosulfate anabolism; 3'-phosphoadenosine 5'-phosphosulfate biosynthesis; 3'-phosphoadenosine 5'-phosphosulfate formation; 3'-phosphoadenosine 5'-phosphosulfate synthesis; 3'-phosphoadenosine 5'-phosphosulphate biosynthesis; 3'-phosphoadenosine 5'-phosphosulphate biosynthetic process
Parent terms: is a purine ribonucleotide biosynthetic process; is a purine ribonucleoside bisphosphate biosynthetic process; is a sulfur compound biosynthetic process; is a 3'-phosphoadenosine 5'-phosphosulfate metabolic process
